UUA codon-amino acid adaptor activity
Candida parapsilosis CDC317, Gene Ontology annotations

A triplet codon-amino acid adaptor activity that recognizes a UUA codon.

Identifier: GO:0033403
Synonyms: TTA codon-amino acid adaptor activity
Parent terms: is a triplet codon-amino acid adaptor activity
Aspect: molecular function
Evidence codes: ISM sequence model

Genes annotated directly (3):
- tL(UAA)1: enables, ISM PMID:9023104
- tL(UAA)2: enables, ISM PMID:9023104
- tL(UAA)3mt: enables, ISM PMID:9023104
